Set: Chromosome 9p trisomy
Species: Homo sapiens
Database: Enrichr library Rare Diseases AutoRIF Gene Lists
Set type: genes associated with a disease
Resource: https://amp.pharm.mssm.edu/geneshot/

Genes (60):
- ABO (ABO, alpha 1-3-N-acetylgalactosaminyltransferase and alpha 1-3-galactosyltransferase)
- AK3 (adenylate kinase 3)
- AVP (arginine vasopressin)
- BAD (BCL2 associated agonist of cell death)
- BCR (BCR activator of RhoGEF and GTPase)
- BMP2 (bone morphogenetic protein 2)
- CDK4 (cyclin dependent kinase 4)
- CDKN2A (cyclin dependent kinase inhibitor 2A)
- CHAT (choline O-acetyltransferase)
- DCX (doublecortin)
- DLK1 (delta like non-canonical Notch ligand 1)
- DMRT1 (doublesex and mab-3 related transcription factor 1)
- DMRT2 (doublesex and mab-3 related transcription factor 2)
- DOCK8 (dedicator of cytokinesis 8)
- DPT (dermatopontin)
- EHMT1 (euchromatic histone lysine methyltransferase 1)
- EPCAM (epithelial cell adhesion molecule)
- ETV6 (ETS variant transcription factor 6)
- EZH2 (enhancer of zeste 2 polycomb repressive complex 2 subunit)
- FOXD4 (forkhead box D4)
- FREM1 (FRAS1 related extracellular matrix 1)
- GALT (galactose-1-phosphate uridylyltransferase)
- GLDC (glycine decarboxylase)
- HCCS (holocytochrome c synthase)
- IDH2 (isocitrate dehydrogenase (NADP(+)) 2)
- IGF1 (insulin like growth factor 1)
- IGFBP3 (insulin like growth factor binding protein 3)
- IGFBPL1 (insulin like growth factor binding protein like 1)
- INS (insulin)
- JAG1 (jagged canonical Notch ligand 1)
- JAK2 (Janus kinase 2)
- KANK1 (KN motif and ankyrin repeat domains 1)
- KDM4C (lysine demethylase 4C)
- KIF14 (kinesin family member 14)
- MKKS (MKKS centrosomal shuttling protein)
- MLLT3 (MLLT3 super elongation complex subunit)
- MOS (MOS proto-oncogene, serine/threonine kinase)
- MX1 (MX dynamin like GTPase 1)
- MYC (MYC proto-oncogene, bHLH transcription factor)
- NEK2 (NIMA related kinase 2)
- NODAL (nodal growth differentiation factor)
- OLAH (oleoyl-ACP hydrolase)
- OSCAR (osteoclast associated Ig-like receptor)
- PAFAH1B1 (platelet activating factor acetylhydrolase 1b regulatory subunit 1)
- PIGN (phosphatidylinositol glycan anchor biosynthesis class N)
- PRCC (proline rich mitotic checkpoint control factor)
- PROKR2 (prokineticin receptor 2)
- PTEN (phosphatase and tensin homolog)
- PTER (phosphotriesterase related)
- RASSF2 (Ras association domain family member 2)
- RSPO4 (R-spondin 4)
- RTL1 (retrotransposon Gag like 1)
- RUNX1 (RUNX family transcription factor 1)
- SMARCA2 (SWI/SNF related BAF chromatin remodeling complex subunit ATPase 2)
- SNRPF (small nuclear ribonucleoprotein polypeptide F)
- SNRPN (small nuclear ribonucleoprotein polypeptide N)
- SRSF2 (serine and arginine rich splicing factor 2)
- TP53 (tumor protein p53)
- TRIO (trio Rho guanine nucleotide exchange factor)
- VLDLR (very low density lipoprotein receptor)
